mitochondrial complex III deficiency nuclear type 5
Saccharomyces cerevisiae S288C, Alliance of Genome Resources disease annotations

A mitochondrial complex III deficiency characterized by neonatal onset of severe metabolic acidosis associated with hyperammonemia and hypoglycemia and that has material basis in homozygous mutation in the UQCRC2 gene on chromosome 16p12.

Identifier: DOID:0080114
Synonyms: MC3DN5; UQCRC2-RELATED CONDITION
Parent terms: is a mitochondrial complex III deficiency
Evidence codes: IEA electronic annotation

Associated genes (1):
- QCR2 (ubiquinol--cytochrome-c reductase subunit 2): implicated via orthology, IEA based on UQCRC2 (Hsa)
